Aplasia/Hypoplasia of the thumb
Homo sapiens, Enrichr library DisGeNET

Set type: genes associated with a disease
Resource: https://www.disgenet.org

Genes (14):
BHLHA9, BMPR1B, ESCO2, FGFR1, FGFR2, FRAS1, FREM2, GDF5, GRIP1, LIG4, LMBR1, NSUN2, RECQL4, SF3B4
